Tie signaling pathway
Homo sapiens, Gene Ontology annotations

The series of molecular signals initiated by an angiopoietin binding to the Tie receptor, and ending with the regulation of a downstream cellular process, e.g. transcription.

Identifier: GO:0048014
Synonyms: Tek receptor signaling; Tie receptor signaling pathway; Tie receptor signalling pathway
Parent terms: is a cell surface receptor protein tyrosine kinase signaling pathway
Aspect: biological process
Evidence codes: IBA biological aspect of ancestor; IDA direct assay; NAS non-traceable author statement

Genes annotated directly (4):
- ANGPT1 (angiopoietin 1): involved in, NAS PMID:19148554; IDA PMID:19689429; IDA PMID:19922791; IDA (part of angiogenesis) PMID:22342979; 1 more
- ANGPT2 (angiopoietin 2): involved in, IDA PMID:15284220; IDA (part of angiogenesis) PMID:17054925; IDA PMID:19922791; IBA
- TEK (TEK receptor tyrosine kinase): involved in, IDA PMID:15284220; IDA PMID:17054925; IDA (part of angiogenesis) PMID:17054925; IDA PMID:19223473; 1 more
- ANGPT4 (angiopoietin 4): involved in, IDA (part of angiogenesis) PMID:15284220
